Organism: Mus musculus
Source: MSigDB 2026.2.Mm, GO biological process

Members (39):
- Adrb2 (adrenergic receptor, beta 2)
- App (amyloid beta precursor protein)
- Atp1a3 (ATPase, Na+/K+ transporting, alpha 3 polypeptide)
- Camk2a (calcium/calmodulin-dependent protein kinase II alpha)
- Cdk5r1 (cyclin dependent kinase 5, regulatory subunit 1)
- Chrna7 (cholinergic receptor, nicotinic, alpha polypeptide 7)
- Cln3 (CLN3 lysosomal/endosomal transmembrane protein, battenin)
- Cpeb4 (cytoplasmic polyadenylation element binding protein 4)
- Dlg4 (discs large MAGUK scaffold protein 4)
- Gm527 (predicted gene 527)
- Gria1 (glutamate receptor, ionotropic, AMPA1 (alpha 1))
- Gria2 (glutamate receptor, ionotropic, AMPA2 (alpha 2))
- Gria3 (glutamate receptor, ionotropic, AMPA3 (alpha 3))
- Gria4 (glutamate receptor, ionotropic, AMPA4 (alpha 4))
- Grid1 (glutamate receptor, ionotropic, delta 1)
- Grid2 (glutamate receptor, ionotropic, delta 2)
- Grik1 (glutamate receptor, ionotropic, kainate 1)
- Grik2 (glutamate receptor, ionotropic, kainate 2 (beta 2))
- Grik3 (glutamate receptor, ionotropic, kainate 3)
- Grik4 (glutamate receptor, ionotropic, kainate 4)
- Grik5 (glutamate receptor, ionotropic, kainate 5 (gamma 2))
- Grin1 (glutamate receptor, ionotropic, NMDA1 (zeta 1))
- Grin2a (glutamate receptor, ionotropic, NMDA2A (epsilon 1))
- Grin2b (glutamate receptor, ionotropic, NMDA2B (epsilon 2))
- Grin2c (glutamate receptor, ionotropic, NMDA2C (epsilon 3))
- Grin2d (glutamate receptor, ionotropic, NMDA2D (epsilon 4))
- Grin3a (glutamate receptor ionotropic, NMDA3A)
- Grin3b (glutamate receptor, ionotropic, NMDA3B)
- Grip1 (glutamate receptor interacting protein 1)
- Htr3a (5-hydroxytryptamine (serotonin) receptor 3A)
- Htr3b (5-hydroxytryptamine (serotonin) receptor 3B)
- Mef2c (myocyte enhancer factor 2C)
- Nlgn1 (neuroligin 1)
- Nrxn1 (neurexin I)
- Pick1 (protein interacting with C kinase 1)
- Plp1 (proteolipid protein (myelin) 1)
- Ptk2b (PTK2 protein tyrosine kinase 2 beta)
- Rasd1 (RAS, dexamethasone-induced 1)
- Shank1 (SH3 and multiple ankyrin repeat domains 1)

Set: GOBP_LIGAND_GATED_ION_CHANNEL_SIGNALING_PATHWAY
ligand-gated ion channel signaling pathway
Exact source: GO:1990806
